Organism: Homo sapiens
Source: Harmonizome dataset PFOCR Pathway Figure Associations 2024
Set type: pathway
Association: protein-pathway associations extracted from figures in published literature
Measurement: association by literature curation

Genes (11):
APC, CTNNB1, EFEMP1, GRB2, MTOR, PDK1, PTEN, RHEB, TF, TSC1, TSC2

Gene set: PMC10644365__F2
Signaling pathways associated with ERA (Pathway Figure Optical Character Recognition, )
Study: PMC10644365
Link: https://pfocr.wikipathways.org/figures/PMC10644365__F2.html
